# Progenitor cell, Undefined, Glioblastoma

Organism: Mus musculus
Source: CellMarker 2.0
Tissue: Undefined
Condition: Glioblastoma

Marker genes (2):
- Alcam (activated leukocyte cell adhesion molecule): experiment (PMID 22166264)
- Prom1 (prominin 1): reported as CD133; experiment (PMID 22166264)

Papers: CD166/activated leukocyte cell adhesion molecule is expressed on glioblastoma progenitor cells and involved in the regulation of tumor cell invasion. Neuro-oncology 2011 (PMID 22166264)
